Organism: Sus scrofa
Source: Gene Ontology annotations
Aspect: molecular function
Evidence codes: IEA electronic annotation

Genes annotated directly (2):
- RPS6KA4 (ribosomal protein S6 kinase A4): enables, IEA
- RPS6KA5 (ribosomal protein S6 kinase A5): enables, IEA

GO term: histone H3S28 kinase activity
Catalysis of the reaction: histone H3-serine (position 28) + ATP = histone H3-phosphoserine (position 28) + ADP. This reaction is the addition of a phosphate group to the serine residue at position 28 of histone H3.
Identifier: GO:0044022
Synonyms: histone kinase activity (H3-S28 specific); histone serine kinase activity (H3-S28 specific); histone-serine kinase activity (H3-S28 specific)
Parent terms: is a protein serine/threonine kinase activity; is a histone H3 kinase activity
